Organism: Homo sapiens
Source: DGIdb

Targets (5):
- NFE2L2 (NFE2 like bZIP transcription factor 2): DTC
- AR (androgen receptor): DTC
- VDR (vitamin D receptor): DTC
- ALPI (alkaline phosphatase, intestinal): DTC
- ALPG (alkaline phosphatase, germ cell): DTC

Compound: TIOXOLONE
